# gga-miR-1612

Organism: Gallus gallus
Source: miRDB v6.0
Method: targets predicted by MirTarget, scored from 50 to 100; a score above 80 is most likely real

Predicted targets, score 80 to 90 (286):
ACAP3, ACOT9, ADAMTS6, ADAMTSL1, ADGRV1, ADRA1A, AEBP2, ALKAL2, ANKFY1, AP3B1, AP3M2, APPL1, ARIH2, ARPC5, ATF7IP, ATG5, ATP13A3, ATP2B4, ATP6V1C2, ATXN1, B9D1, BBX, BEND5, BICD1, BIRC8,
BMP5, C6orf58, CA10, CACNA1B, CACNA2D1, CALCA, CBP2B1, CCDC59, CCNJ, CCR9, CDH18, CDK6, CDKN1B, CENPS, CEP170, CERS5, CGRRF1, CHMP5, CHP1, CHST15, CIMIP1, CLINT1, CLRN3, COA6, CPEB3,
CPED1, CPSF2, CPSF6, CRMP1, CRYBA1, CSRNP1, CUL4B, CYRIA, DAPK1, DAZAP1, DCAF12L2, DCLRE1A, DCUN1D1, DENND4C, DGKH, DISC1, DLG1, DPH6, DPYSL2, DRAM1, DUSP27, ECSCR, ECT2, EDC3, EDIL3,
EFCC1, EGLN1, ELAVL4, EPDR1, ERO1B, FADD, FAM13C, FAM155A, FAM171A1, FAM174B, FAM78A, FAT4, FGD6, FOXF1, FOXN3, FOXO6, FRK, FYCO1, FYTTD1, G2E3, G3BP2, GAB1, GAS7, GBE, GFER,
GLCCI1, GLYCTK, GMFB, GOLM1, GOSR2, GPHN, GPR135, GRB2, GRIA3, GRID2, HAPLN1, HAUS6, HCN4, HDAC11, HHIP, HIVEP3, HLCS, HOXA7, HOXB9, HPCAL4, IGSF11, IGSF9B, IL13RA1, ITGB8, ITPR3,
KCNC1, KCND3, KCNK9, KCNS3, KCNT2, KLF7, KLHL9, KPNA6, KYAT3, L3MBTL3, LARP1, LARP4, LARP6, LDB3, LOC101748328, LOC107049146, LPAR4, LPIN2, LRFN2, LYPD6, MAGI3, MAP3K7, MARF1, MBNL3, MFAP3L,
MITF, MPZL1, MRPL51, MSL3, MYO3B, MYRIP, NAT8L, NCAM1, NCOA5, NCOR2, NEURL1, NICOL1, NLRC5, NNT, NOX4, NPAS2, NPAS3, NR4A3, NRCAM, NRP2, NUDT15, NUP62CL, NXPE3, OTUD4, OTUD6A,
PAPD7, PARP11, PAX5, PAX7, PCNX1, PHF12, PIAS1, PIAS2, PICALM, PIF1, PIK3C3, PITPNM2, PLA2G4A, PLEK2, PNPLA2, PPARGC1A, PPP3R1, PRDM16, PRKAR2B, PROS1, PRPF6, PRTG, PTMA, PTP4A1, PTP4A3,
PTPDC1, PTPRK, PUM1, RAB12, RAB3C, RABL3, RAMAC, RAPGEF6, RASSF5, RBBP5, RBM20, REV3L, RNF10, RNF150, RNF182, RNF216, RORA, RPRD1B, RWDD1, SALL3, SEC22C, SEPTIN7, SGTB, SHANK2, SHC4,
SIK3, SIM1, SLC2A11L4, SLC2A13, SLC39A6, SLC4A10, SLC4A4, SLMAP, SMAGP, SMOX, SNRPB2, SNTB1, SOGA1, SORBS1, SPAG6, SPOCK1, SRSF1, SRSF10, STRAP, SUCLA2, SYNGR3, TBC1D23, TCF12, TCP11, TEAD3,
TENM1, TFAP2E, THSD7A, TIMP4, TMEM106B, TMEM123, TMEM200A, TMPO, TNFAIP1, TNFSF15, TOLLIP, TPK1, TPP2, TPRA1, TRAPPC9, TRIM13, TRMT13, TROVE2, TSTD1, TXLNA, UBE4B, URB1, USP10, VAT1L, VSTM2A,
WBP2NL, WDR37, WHSC1, YIPF5, YWHAQ, ZBTB20, ZBTB41, ZBTB46, ZEB1, ZFAND6, ZNF106

Predicted targets, score 90 to 100 (244):
COL8A2 SACK1F RDX EWSR1 FIGN FAM114A1 MAP1B TRAF2 MGLL SNX30 SKI LOC121106448 MAEL ZBTB21 TLCD4 ELAVL2 FREM2 USP31 EXOC6B INPP4B SRC HTR4 ZNF516 MTMR6 SLC43A2
SMG5 ALOX5AP SEMA5B STXBP5 PLEKHD1 ADAMTS19 PPM1A LMLN TBLX1 CNOT6 MKNK2 IRX4 STRBP SEC23IP PNISR MUT SLITRK5 XKR6 ST6GALNAC5 DIP2B PPP6R2 CLASP2 CACNA1C CBP8Q2A HDLBP
TFAP2A NMNAT2 BICD2 ENPP6 CDCA9 TGFA PLXDC2 MNT STAM PLD1 CNTN4 CDK12 KDM6A AFF4 PDPR RUNX1T1 TMEM165 FOXO3 SP6 RALGAPA1 FGFR3 TRHDE GPR85 MYLK ANKRD13C
CTNND1 KHDRBS2 COMMD10 IGDCC3 NOTCH1 LARGE1 ZFHX3 MTPN ZCCHC2 ARK2N IKZF2 SAMD8 FBRSL1 LMNB2 RTF1 SLC25A33 TUBB2A ARNT2 KIF3A B4GALT1 GPR12 LCOR MPZL2 RBFOX2 DRCC1
SLC30A9 UBE2G1 PRKCA TAB3 GFRA2 MAP3K9 KIRREL1 OSTM1 GCG GALK2 ADGRG6 SERPINB5 FUT9 RASGRF2 GRIA1 SESN3 SMIM18 ARMC8 DYNC2H1 CLDN16 RBMS3 RNF165 NR6A1 NOL4 AFTPH
SLC10A7 DNAH14 CCNY TMCC1 FRY FAM3B ITGB6 PTBP3 AKT3 ELFN2 EPC1 FOXN2 RNPC3 CBP8L1 SLC22A23 BHLHE40 USP7 AKNA TET2 TMTC2 FRMD6 RAB8B RP9 ZBTB18 RAI14
NTRK2 UBE2H IRF2BP2 FHOD3 DOK6 CDC2L1 ZSWIM6 GID8 LOC107050459 ZNF384 RNASEH2B NT5C2 TCF7L2 LARP4B VPS13A HIPK3 ZNF608 ZIC1 UBE2G2 ITFG2 CNOT6L TGFBI INO80D ACTG1 RC3H1
SBNO1 MOSPD2 MFAP3 TGFBR2 NIT2 DENND5A CCSER1 FKTN UBE2E3 PPP2R5E ATP9B PCDH7 ONECUT2 NAV3 NUDT4 CREG2 MTDH ERG SHROOM2 GRHL2 PTHLH MOCOS CREB5 LDHD EOLA1
DIAPH2 RNF144B MN1 FAM81A PAFAH1B2 EPHA7 MYOZ1 PLOD2 TANC2 SEH1L MMP16 FAM84B STON2 GABRG1 IRF4 PIK3R3 PCDH11X STAG1 EPHA5 BCL9L TLE3 IMPAD1 FOXK1 KIF21B STC2
SSR1 MAP6 RBPJ WDR90 PTAR1 INSM1 HECTD2 KDSR CELF4 EBF3 ZNF652 KLF9 SZRD1 CEP97 SLC25A22 RBM27 BMPR2 RBM12B ARRDC3

Transcript models since retired from RefSeq, score 80 or more (515):
NM_001030913 XM_001234035 XM_001234658 XM_001234785 XM_003640755 XM_003641409 XM_003641410 XM_003642990 XM_004935375 XM_004935456 XM_004935457 XM_004936518 XM_004936633 XM_004936634 XM_004937626 XM_004938249 XM_004938271 XM_004938282 XM_004938532 XM_004938762 XM_004938815 XM_004939071 XM_004939624 XM_004940702 XM_004940844
XM_004940845 XM_004941932 XM_004941933 XM_004941945 XM_004942276 XM_004943327 XM_004944483 XM_004944548 XM_004944560 XM_004944723 XM_004945080 XM_004945169 XM_004945170 XM_004946008 XM_004947264 XM_004947452 XM_004947639 XM_004947640 XM_004947641 XM_004948063 XM_004949035 XM_004949174 XM_004949222 XM_004949410 XM_004949695
XM_004951023 XM_015272601 XM_015273238 XM_015273242 XM_015273685 XM_015273686 XM_015273697 XM_015274672 XM_015275131 XM_015275602 XM_015275621 XM_015275671 XM_015275846 XM_015275891 XM_015275959 XM_015275962 XM_015275963 XM_015275967 XM_015276011 XM_015276182 XM_015276183 XM_015276224 XM_015276405 XM_015276406 XM_015276407
XM_015276408 XM_015276409 XM_015276619 XM_015276716 XM_015276724 XM_015277237 XM_015277284 XM_015277328 XM_015277329 XM_015277475 XM_015277554 XM_015277555 XM_015277822 XM_015277946 XM_015278073 XM_015278173 XM_015278174 XM_015278175 XM_015278176 XM_015278177 XM_015278178 XM_015278179 XM_015278191 XM_015278219 XM_015278245
XM_015278246 XM_015278247 XM_015278248 XM_015278249 XM_015278253 XM_015278254 XM_015278255 XM_015278496 XM_015278634 XM_015278680 XM_015278767 XM_015278887 XM_015278888 XM_015278889 XM_015278922 XM_015278958 XM_015278961 XM_015278973 XM_015279004 XM_015279324 XM_015279325 XM_015279402 XM_015279419 XM_015279420 XM_015279424
XM_015279442 XM_015279443 XM_015279902 XM_015279986 XM_015280040 XM_015280096 XM_015280152 XM_015280154 XM_015280157 XM_015280165 XM_015280166 XM_015280167 XM_015280168 XM_015280169 XM_015280175 XM_015280177 XM_015280178 XM_015280179 XM_015280180 XM_015280182 XM_015280196 XM_015280202 XM_015280210 XM_015280228 XM_015280251
XM_015280252 XM_015280258 XM_015280259 XM_015280261 XM_015280262 XM_015280263 XM_015280264 XM_015280371 XM_015280412 XM_015280413 XM_015280515 XM_015280552 XM_015280557 XM_015280558 XM_015280559 XM_015280560 XM_015280562 XM_015280580 XM_015280621 XM_015280683 XM_015280706 XM_015280736 XM_015280741 XM_015280850 XM_015281305
XM_015281400 XM_015281895 XM_015281992 XM_015281993 XM_015282141 XM_015282176 XM_015282279 XM_015282284 XM_015282285 XM_015282324 XM_015282353 XM_015282354 XM_015282357 XM_015282619 XM_015282770 XM_015282771 XM_015282776 XM_015283174 XM_015283456 XM_015283863 XM_015283966 XM_015283967 XM_015283970 XM_015283971 XM_015283972
XM_015283973 XM_015283974 XM_015283975 XM_015283976 XM_015283977 XM_015283984 XM_015284080 XM_015284265 XM_015284266 XM_015284267 XM_015284453 XM_015284454 XM_015284456 XM_015284514 XM_015284515 XM_015284526 XM_015284730 XM_015284758 XM_015284948 XM_015284958 XM_015284968 XM_015285073 XM_015285319 XM_015285389 XM_015285434
XM_015285653 XM_015285654 XM_015285697 XM_015285813 XM_015286063 XM_015286157 XM_015286441 XM_015286464 XM_015286473 XM_015286485 XM_015286498 XM_015286507 XM_015286510 XM_015286547 XM_015286558 XM_015286578 XM_015286581 XM_015286584 XM_015286598 XM_015286607 XM_015286633 XM_015286643 XM_015286652 XM_015286657 XM_015286762
XM_015286763 XM_015286764 XM_015286765 XM_015286766 XM_015286767 XM_015286769 XM_015286882 XM_015286883 XM_015286885 XM_015286886 XM_015286887 XM_015286888 XM_015286890 XM_015287106 XM_015287107 XM_015287364 XM_015287374 XM_015287376 XM_015287383 XM_015287541 XM_015287588 XM_015287663 XM_015287722 XM_015287740 XM_015287741
XM_015287742 XM_015287743 XM_015287892 XM_015287962 XM_015287979 XM_015287981 XM_015287982 XM_015287983 XM_015287984 XM_015287985 XM_015287987 XM_015287988 XM_015287990 XM_015287991 XM_015288009 XM_015288046 XM_015288060 XM_015288062 XM_015288065 XM_015288075 XM_015288085 XM_015288305 XM_015288316 XM_015288333 XM_015288338
XM_015288343 XM_015288470 XM_015288471 XM_015288472 XM_015288473 XM_015288475 XM_015288476 XM_015288477 XM_015288478 XM_015288480 XM_015288481 XM_015288482 XM_015288484 XM_015288485 XM_015288486 XM_015288487 XM_015288488 XM_015288489 XM_015288490 XM_015288491 XM_015288492 XM_015288493 XM_015288494 XM_015288495 XM_015288496
XM_015288497 XM_015288498 XM_015288499 XM_015288500 XM_015288504 XM_015288508 XM_015288509 XM_015288510 XM_015288511 XM_015288514 XM_015288515 XM_015288518 XM_015288520 XM_015288548 XM_015288554 XM_015288555 XM_015288556 XM_015288644 XM_015288648 XM_015288706 XM_015289023 XM_015289027 XM_015289212 XM_015289359 XM_015289489
XM_015289608 XM_015289870 XM_015289871 XM_015289968 XM_015290532 XM_015290534 XM_015290535 XM_015290536 XM_015290537 XM_015290538 XM_015290539 XM_015290540 XM_015290541 XM_015290563 XM_015290564 XM_015290565 XM_015290567 XM_015290569 XM_015290570 XM_015290629 XM_015290647 XM_015290649 XM_015290656 XM_015290657 XM_015290680
XM_015290685 XM_015290688 XM_015290948 XM_015290950 XM_015290952 XM_015291327 XM_015291329 XM_015291330 XM_015291331 XM_015291332 XM_015291334 XM_015291426 XM_015291427 XM_015291594 XM_015291708 XM_015291712 XM_015291993 XM_015291998 XM_015292041 XM_015292124 XM_015292135 XM_015292139 XM_015292338 XM_015292476 XM_015292477
XM_015292547 XM_015292628 XM_015292861 XM_015292862 XM_015292936 XM_015292971 XM_015293018 XM_015293019 XM_015293020 XM_015293022 XM_015293023 XM_015293025 XM_015293026 XM_015293027 XM_015293028 XM_015293030 XM_015293032 XM_015293033 XM_015293034 XM_015293035 XM_015293036 XM_015293037 XM_015293038 XM_015293039 XM_015293052
XM_015293053 XM_015293054 XM_015293158 XM_015293232 XM_015293253 XM_015293603 XM_015293756 XM_015293940 XM_015294029 XM_015294063 XM_015294172 XM_015294379 XM_015294526 XM_015294527 XM_015294530 XM_015294691 XM_015294693 XM_015295215 XM_015295220 XM_015295376 XM_015295378 XM_015295836 XM_015295837 XM_015296083 XM_015296347
XM_015296374 XM_015296375 XM_015296456 XM_015296671 XM_015296828 XM_015296829 XM_015296863 XM_015296864 XM_015296865 XM_015296866 XM_015296899 XM_015297239 XM_015297371 XM_015297496 XM_015297556 XM_015297573 XM_015298229 XM_015298231 XM_015298319 XM_015298758 XM_015298875 XM_015298876 XM_015298877 XM_015298878 XM_015298925
XM_015298927 XM_015299184 XM_015299185 XM_015299188 XM_015299195 XM_015299203 XM_015299204 XM_015299207 XM_015299210 XM_015299379 XM_015299381 XM_015299495 XM_015300252 XM_015300256 XM_015301124 XM_015301278 XM_015302242 XM_015302447 XM_015302603 XM_015302642 XM_015302655 XM_414155 XM_416217 XM_416971 XM_417330
XM_417690 XM_418493 XM_419890 XM_420249 XM_420344 XM_420892 XM_421181 XM_421488 XM_423809 XM_424482 XM_424842 XM_424885 XM_425806 XM_426211 XM_429858
